Organism: Homo sapiens
Source: Harmonizome dataset GWASdb SNP-Phenotype Associations
Set type: phenotype
Association: gene-phenotype associations by manual GWAS curation
Measurement: genetic association by data aggregation from genome-wide association and other genetic association studies

Genes (19):
TRPM8, LRP1, PHACTR1, SUGCT, ASTN2, WAPL, RABGAP1L, HPSE2, CDKN2B-AS1, NSD1, CTNNA3, ATF7, TBXAS1, MEF2D, PRDM16, SUV39H2, KCNK5, FARP1, TGFB1

Set: migraine without aura
A migraine that is characterized by migraine headaches that are not accompanied by an aura. (Human Disease Ontology, DOID_12783)
Link: http://jjwanglab.org/gwasdb/gwasdb2/gwasdb2/go_trait/HP:0002083
